46,XX ovotesticular disorder of sex development
Homo sapiens, GenCC gene-disease validity submissions

Identifier: MONDO:0016281

Genes (4):
- SRY (sex determining region Y): supportive (autosomal dominant, Orphanet) PMID:1740318 PMID:11912443
- SOX3 (SRY-box transcription factor 3): limited (x-linked, Ambry Genetics)
- SOX9 (SRY-box transcription factor 9): supportive (autosomal dominant, Orphanet) PMID:22051515
- NR5A1 (nuclear receptor subfamily 5 group A member 1): supportive (autosomal dominant, Orphanet) PMID:27490115
